PMC4487054 F1
Homo sapiens, Enrichr library PFOCR Pathways 2023

Study: PMC4487054
Set type: genes read from a pathway figure of a published paper
Resource: https://pfocr.wikipathways.org/

Genes (10):
BAD, CXCR4, FLII, FOXC2, GSK3B, PDK1, PTEN, SGK3, SP1, TSC2
